Organism: Xenopus tropicalis
Source: Gene Ontology annotations
Aspect: biological process
Evidence codes: ISS sequence or structural similarity

Genes annotated directly (1):
- usp30 (ubiquitin specific peptidase 30): acts upstream of or within, ISS

GO term: negative regulation of mitophagy
Any process that stops, prevents or reduces the frequency, rate or extent of mitophagy.
Identifier: GO:1901525
Synonyms: down regulation of macromitophagy; down-regulation of macromitophagy; downregulation of macromitophagy; negative regulation of macromitophagy
Parent terms: is a negative regulation of macroautophagy; is a regulation of mitophagy; is a negative regulation of autophagy of mitochondrion
Regulates: negatively regulates mitophagy
